GO term: negative regulation of Golgi to plasma membrane protein transport
Species: Canis lupus familiaris
Database: Gene Ontology annotations
Description: Any process that stops, prevents, or reduces the frequency, rate or extent of the transport of proteins from the Golgi to the plasma membrane.
Identifier: GO:0042997
Synonyms: down regulation of Golgi to plasma membrane protein transport; down-regulation of Golgi to plasma membrane protein transport; downregulation of Golgi to plasma membrane protein transport
Parent terms: is a regulation of Golgi to plasma membrane protein transport; is a negative regulation of protein transport; is a negative regulation of protein localization to plasma membrane
Regulates: negatively regulates Golgi to plasma membrane protein transport
Aspect: biological process
Evidence codes: IBA biological aspect of ancestor; IDA direct assay; IEA electronic annotation

Genes annotated directly (4):
- PKDCC (protein kinase domain containing, cytoplasmic): involved in, IEA
- ANXA13 (annexin A13): involved in, IDA PMID:10862718
- LYPLAL1 (lysophospholipase like 1): involved in, IBA
- CSK (C-terminal Src kinase): involved in, IEA
